ADPGK (Homo sapiens): relations recorded in curated interaction databases

ADPGK interacts with ABCB8 (BioGRID) [PMID 22939629]; APEX1 (BioGRID) [PMID 28986522]; APOM (BioGRID) [PMID 33961781]; ARMC6 (BioGRID) [PMID 33961781]; B4GALT7 (BioGRID) [PMID 33961781]; C1GALT1C1 (IntAct/BioGRID) [PMID 28514442, 33961781]; CCDC47 (BioGRID) [PMID 35271311]; CCNF (BioGRID) [PMID 36114006]; CCPG1 (IntAct/BioGRID) [PMID 28514442, 33961781]; CKAP4 (BioGRID) [PMID 33961781]; CLEC16A (BioGRID) [PMID 36538041]; CLEC2B (BioGRID) [PMID 33961781]; CNPY3 (BioGRID) [PMID 36966971]; COL18A1 (BioGRID) [PMID 33961781]; CSGALNACT2 (IntAct/BioGRID) [PMID 28514442, 33961781]; DLK1 (BioGRID) [PMID 26186194]; DPAGT1 (BioGRID) [PMID 33961781]; DPEP2 (BioGRID) [PMID 33961781]; DYSF (BioGRID) [PMID 23414517]; EMC1 (BioGRID) [PMID 33961781]; EPHB4 (IntAct/BioGRID) [PMID 28514442, 33961781]; EXTL2 (IntAct/BioGRID) [PMID 28514442]; FAM234B (IntAct/BioGRID) [PMID 28514442, 33961781]; GALNT4 (IntAct/BioGRID) [PMID 28514442, 33961781]; GALNT7 (IntAct/BioGRID) [PMID 28514442, 33961781].
ADPGK interacts with GDF9 (IntAct/HPRD) [PMID 16169070]; GPR182 (BioGRID) [PMID 33961781]; GXYLT1 (BioGRID) [PMID 33961781]; HK1 (BioGRID) [PMID 31536960]; HLA-C (BioGRID) [PMID 33961781]; HLA-DPA1 (BioGRID) [PMID 33961781]; HMOX2 (IntAct/BioGRID) [PMID 26186194, 28514442, 33961781]; HPN (BioGRID) [PMID 33961781]; HSCB (IntAct/BioGRID) [PMID 28380382]; HTR1B (BioGRID) [PMID 33961781]; KIF14 (BioGRID) [PMID 31586073]; KLK15 (BioGRID) [PMID 33961781]; LMNA (BioGRID) [PMID 32344865]; LRRC31 (BioGRID) [PMID 33005030]; LRRC59 (BioGRID) [PMID 34079125]; MFSD4A (BioGRID) [PMID 33961781]; MGAT1 (IntAct/BioGRID) [PMID 28514442, 33961781]; MIPEP (IntAct/BioGRID) [PMID 28514442, 33961781]; NUP35 (BioGRID) [PMID 32344865]; OGT (BioGRID) [PMID 32994395]; P2RX2 (BioGRID) [PMID 33961781]; PAM (BioGRID) [PMID 33961781]; PDIA5 (IntAct/BioGRID) [PMID 28514442, 33961781]; PLEKHA4 (BioGRID) [PMID 31091453]; PLTP (IntAct/BioGRID) [PMID 26186194, 28514442, 33961781].
ADPGK interacts with PRKN (BioGRID) [PMID 35256949, 35509820]; PRXL2A (IntAct/BioGRID) [PMID 28514442, 33961781]; PTPRN (IntAct/BioGRID) [PMID 28514442, 33961781]; PXDN (IntAct/BioGRID) [PMID 28514442]; REEP5 (BioGRID) [PMID 33961781]; RNF139 (BioGRID) [PMID 32614325]; RNF4 (BioGRID) [PMID 29180619]; RUSF1 (BioGRID) [PMID 33961781]; SEC61B (BioGRID) [PMID 34079125]; SLC39A12 (IntAct/BioGRID) [PMID 28514442, 33961781]; ST14 (BioGRID) [PMID 33961781]; ST3GAL4 (BioGRID) [PMID 33961781]; STX12 (IntAct/BioGRID) [PMID 26186194, 28514442, 33961781]; STX7 (IntAct/BioGRID) [PMID 26186194, 28514442, 33961781]; SYNE3 (BioGRID) [PMID 34079125]; TADA3 (IntAct/HPRD) [PMID 16169070]; TCAP (IntAct/BioGRID) [PMID 23414517]; TGOLN2 (BioGRID) [PMID 35696571]; TIMP3 (IntAct/BioGRID) [PMID 28514442, 33961781]; TMEM106B (BioGRID) [PMID 33545068]; TMEM214 (IntAct/BioGRID) [PMID 28514442, 33961781]; TMEM30A (BioGRID) [PMID 33961781]; TMPRSS13 (BioGRID) [PMID 33961781]; TMPRSS4 (BioGRID) [PMID 34709727]; TOR1AIP1 (BioGRID) [PMID 33961781].
ADPGK interacts with TOR1B (IntAct/BioGRID) [PMID 28514442, 33961781]; TPST2 (BioGRID) [PMID 33961781]; TRIM25 (BioGRID) [PMID 29117863]; TRIM67 (BioGRID) [PMID 36215168]; UBQLN2 (BioGRID) [PMID 30442662]; UBQLN4 (IntAct/BioGRID/HPRD) [PMID 16713569]; UGT8 (IntAct/BioGRID) [PMID 28514442, 33961781]; UPK2 (BioGRID) [PMID 33961781]; ZNF598 (BioGRID) [PMID 28685749].